# ICD10:Q858

Organism: Homo sapiens
Source: DISEASES (Jensen lab), knowledge channel; confidence from 1 to 5

Genes annotated directly (2):
- STK11 (serine/threonine kinase 11): confidence 5, MedlinePlus
- VHL (von Hippel-Lindau tumor suppressor): confidence 5, MedlinePlus
